Organism: Homo sapiens
Source: CellMarker 2.0
Tissue: Decidua
Condition: normal

Marker genes (9):
- TRBC1 (T cell receptor beta constant 1): experiment (PMID 34168655)
- IFNG (interferon gamma): experiment (PMID 34168655)
- CD3D (CD3 delta subunit of T-cell receptor complex): experiment (PMID 34168655)
- LCK (LCK proto-oncogene, Src family tyrosine kinase): experiment (PMID 34168655)
- CD8A (CD8 subunit alpha): experiment (PMID 34168655)
- CCL5 (C-C motif chemokine ligand 5): experiment (PMID 34168655)
- ICOS (inducible T cell costimulator): experiment (PMID 34168655)
- TRAC (T cell receptor alpha constant): experiment (PMID 34168655)
- GZMK (granzyme K): experiment (PMID 34168655)

Cell type: T cell, Decidua
Cell Ontology: CL:0000084
Papers: The Immune Atlas of Human Deciduas With Unexplained Recurrent Pregnancy Loss. Frontiers in immunology 2021 (PMID 34168655)
